Gene set: GOMF_METAL_DEPENDENT_DEUBIQUITINASE_ACTIVITY
Species: Homo sapiens
Database: MSigDB 2026.2.Hs, GO molecular function
Description: metal-dependent deubiquitinase activity
Exact source: GO:0140492

Members (9):
PSMD14, COPS5, BRCC3, EIF3H, EIF3F, STAMBPL1, MPND, STAMBP, MYSM1
